Organism: Mus musculus
Source: miEAA, GO Annotations indirect mature

microRNAs (7):
- mmu-miR-183-5p
- mmu-miR-146a-5p
- mmu-miR-1192
- mmu-miR-26a-5p
- mmu-miR-19a-3p
- mmu-miR-495-3p
- mmu-miR-30e-5p

microRNA set: planar cell polarity pathway involved in cardiac muscle tissue morphogenesis (GO:0061350)
